microRNA set: chr2 11942914 11974881
Species: Arabidopsis thaliana
Database: miEAA, miRBase Cluster precursor

microRNAs (2):
ath-MIR172a, ath-MIR5021
